Organism: Mus musculus
Source: miEAA, TransmiR Transcription factors precursor

microRNAs (138):
mmu-mir-101c, mmu-mir-103-1, mmu-mir-1198, mmu-mir-12182, mmu-mir-12186, mmu-mir-12194, mmu-mir-12196, mmu-mir-12197, mmu-mir-12201, mmu-mir-122b, mmu-mir-125b-1, mmu-mir-143, mmu-mir-145a, mmu-mir-146b, mmu-mir-152, mmu-mir-1901, mmu-mir-1902, mmu-mir-1903, mmu-mir-1904, mmu-mir-1927, mmu-mir-1930, mmu-mir-193a, mmu-mir-1949, mmu-mir-1953, mmu-mir-1958,
mmu-mir-199a-2, mmu-mir-205, mmu-mir-214, mmu-mir-219a-1, mmu-mir-26b, mmu-mir-28a, mmu-mir-28c, mmu-mir-29b-2, mmu-mir-29c, mmu-mir-3076, mmu-mir-3079, mmu-mir-3083b, mmu-mir-3084-1, mmu-mir-30c-1, mmu-mir-30e, mmu-mir-3108, mmu-mir-3109, mmu-mir-340, mmu-mir-343, mmu-mir-3473f, mmu-mir-3473g, mmu-mir-3569, mmu-mir-378a, mmu-mir-455, mmu-mir-5104,
mmu-mir-5122, mmu-mir-5124a, mmu-mir-5132, mmu-mir-5618, mmu-mir-5710, mmu-mir-582, mmu-mir-6236, mmu-mir-6368, mmu-mir-6374, mmu-mir-6385, mmu-mir-6387, mmu-mir-6396, mmu-mir-6399, mmu-mir-6403, mmu-mir-6417, mmu-mir-6418, mmu-mir-6539, mmu-mir-6541, mmu-mir-6546, mmu-mir-664, mmu-mir-674, mmu-mir-677, mmu-mir-6905, mmu-mir-6908, mmu-mir-6919,
mmu-mir-6921, mmu-mir-6922, mmu-mir-6924, mmu-mir-6928, mmu-mir-6936, mmu-mir-6941, mmu-mir-6943, mmu-mir-6947, mmu-mir-6953, mmu-mir-6957, mmu-mir-6962, mmu-mir-6974, mmu-mir-6978, mmu-mir-698, mmu-mir-6984, mmu-mir-6987, mmu-mir-6990, mmu-mir-6999, mmu-mir-700, mmu-mir-7001, mmu-mir-7004, mmu-mir-7011, mmu-mir-7013, mmu-mir-7018, mmu-mir-7021,
mmu-mir-7028, mmu-mir-7048, mmu-mir-705, mmu-mir-7062, mmu-mir-7063, mmu-mir-7064, mmu-mir-7068, mmu-mir-7075, mmu-mir-7078, mmu-mir-7079, mmu-mir-7087, mmu-mir-7116, mmu-mir-718, mmu-mir-7212, mmu-mir-7213, mmu-mir-7235, mmu-mir-7241, mmu-mir-7650, mmu-mir-7654, mmu-mir-7655, mmu-mir-7656, mmu-mir-7657, mmu-mir-7661, mmu-mir-7662, mmu-mir-7663,
mmu-mir-7676-2, mmu-mir-7678, mmu-mir-7679, mmu-mir-7687, mmu-mir-802, mmu-mir-8098, mmu-mir-8102, mmu-mir-8103, mmu-mir-8113, mmu-mir-8115, mmu-mir-8116, mmu-mir-8120, mmu-mir-9-2

microRNA set: Elf5
